# Paliperidone

Organism: Homo sapiens
Source: DSigDB
Evidence: approved drug, PubChem bioassay activity

Targets (4):
- DRD1 (dopamine receptor D1): Potency 1.0 uM
- DRD2 (dopamine receptor D2)
- HTR2A (5-hydroxytryptamine receptor 2A)
- KCNH2 (potassium voltage-gated channel subfamily H member 2): IC50 1.28825 uM; IC50 1.3 uM
